# hsa-miR-92a-3p (part 3 of 3)

Organism: Homo sapiens
Source: DIANA-TarBase v9

Targets supported by HITS-CLIP, PAR-CLIP, continued:
SPATA13, RRN3, TRAF4, PFAS, DENND6A, ZNF827, SLC39A9, EIF2B1, HARS1, ELK3, PPM1A, NUP153, SOBP, NECTIN2, PBXIP1, ISCA1, FKBP9, PSMA2, TSPAN3, PTPN9, FOCAD, SH3BGRL2, LYSMD2, PDLIM5, NAB1,
CHST9, BAZ1B, ENTPD4, FAM184A, HMGB1, PTPN14, C11orf24, MAK16, IPO8, GALNT3, TXNDC11, NT5E, WDR36, MORF4L1, POLR3A, HGSNAT, SUPT16H, CHRNG, ARID5B, RAB11FIP1, CHUK, ERGIC3, NEO1, ZC3H13, PGRMC1,
NPM1, METAP1, MSL1, KDM7A, TRIM32, SMARCA1, AGGF1, UBE2E2, DNAH14, PPP1R10, IPO5, CFAP263, KLHDC3, ELMO1, MKLN1, IDH1, SHISA5, GBP3, MED23, AIFM1, C4orf46, HIP1R, MLC1, TFCP2, OSMR,
PAICS, SLC32A1, ARHGEF18, CCNG1, ANKRD26, CEP152, ZDHHC21, PLAU, ELAVL1, ERLIN2, ZNF304, GPR176, PAFAH1B1, SDC3, ZC3H18, IL6, ALAD, SPOCK2, FHDC1, MMS22L, MARCHF8, MAP4K4, SMAD4, RBMS2, ZNF770,
ZNF146, CXXC4, LARP1, CYLD, TBL1XR1, ICE1, SNX19, USO1, NIPA2, VAMP2, SLC33A1, RAE1, C21orf91, AKAP1, TSPYL1, BAG3, PCDH9, BRD2, HSDL1, HAPSTR1, ARIH2, PREPL, CXXC5, CLMN, YWHAH,
WWC3, PIGO, UGT8, ALG9, ZMIZ2, LCLAT1, FBXO11, CMC4, GTF2A1, ZHX1, RBM4, SRSF3, KLHL12, INSR, ENSG00000270299, EPB41L4B, LOC128125822, GPATCH8, ZNF644, LBR, DNMBP, BPNT2, ZNF780A, RAPGEF3, ANKLE2,
TMCC1, TIMM21, TMEM205, NAP1L1, TGFB2, EXPH5, PCM1, CCDC71L, DHX9, GATA3, NDUFC2, ZFYVE16, RSBN1, MED19, SIX4, TIMP3, PRICKLE1, STMN1, HNRNPK, ANKRD36C, RBM3, EN2, SLC38A1, ANKFY1, ZNF267,
SNX18, KLF12, TOB1, KDM1A, IKZF2, PNN, BMI1, PIAS1, YWHAZ, COL12A1, YLPM1, LAMC1, SLC35A3, EIF3E, COBL, RACGAP1, LMNA, FUBP3, SOCS5, ETV5, MAN1A1, MPV17, UGP2, ATF2, MARCHF4,
HTATIP2, FOXJ2, SNRNP200, PPIP5K2, ZNF618, NASP, PDE3A, ARHGAP1, NFATC3, PSMC3IP, NKX3-1, ZNF121, ANAPC13, APC, FEM1C, FAF1, FAM168B, TMEM50B, WBP11, GNG5, SDC1, FHL1, SSX2IP, ABHD2, HS6ST2,
MARCHF5, VCAN, RGS3, MTMR1, EPHA7, ZFPL1, SLC9A1, RFC4, SHCBP1, NUTF2, DOCK7, CSMD3, SHTN1, TMEM184C, PAX9, SLC30A1, KITLG, EED, SH3BP5, PTPN11, CDH18, MAP3K2, BNC2, TXNRD1, TMTC3,
USP44, CIPC, SPTBN1, CNST, IPO9, HIBADH, HNRNPA0, PKM, SIAE, CTR9, HSPA13, EEIG1, GDE1, COL18A1, MTUS1, RNF150, PPP1R11, UBP1, BUB1, NDUFS5, AP3M2, CPTP, ACSL4, ITSN1, FHIP1A,
CAMSAP2, TNKS, RFX5, CELSR3, GMFB, CBLL1, SLC17A6, SOCS6, DTX3L, ATG13, HELB, LDLRAD4, PSMA1, KBTBD4, SP4, CMAS, CDK6, NARS1, KIF3B, ZDHHC5, RPL37, SLC26A2, TMEM87A, CDR2L, NIPAL3,
STXBP1, RAB30, ZRANB2, IPO7, ZMYM2, PARP2, ANKZF1, DPY19L4, GRAMD1B, FAM168A, ZNF513, PPFIA1, GPATCH2, NDUFA1, UBAP2L, AFDN, EIF4E, SAP18, FANCM, PIP4K2C, ATP6V1C1, ZBTB20, SLC31A1, EPB41L2, TEX2,
APBB3, PRDM15, ZXDC, ZCCHC24, ROR1, CDC42, ZNF507, ZNF714, ITPR2, RGS17, RAC1, BCL2L1, TRIM23, CHML, DBF4, AKIRIN2, PFKFB4, STARD13, CCND3, MAL2, ASF1A, COX8A, CSNK2A2, PCDH1, FRRS1,
NUDT3, LEMD3, PGAP6, RPRD2, ZGRF1, C5orf15, H4C4, GDI2, LACTB, ZMYND11, RBSN, PAF1, NFE2L2, ABCE1, CDV3, CCDC117, LRRC58, NELFCD, PRKAG1, SQSTM1, TET2, PTP4A2, USP34, LGALS3, EEA1,
PTPRF, ANGEL2, MET, CEP55, PBX3, TMEM248, MTX3, MTHFD1, NCOA3, PPP4R3A, MINK1, SLC7A1, PRRC2C, ABCA12, SNTB2, CDC73, CAST, SETD5, ZBTB8A, CYRIB, SNAPC4, SRSF10, ADNP, KLHL42, NID1,
BAZ1A, FBXO32, ITGA4, ITGA8, SYT7, ATP2B4, TSPAN18, IL2RB, VPS13A, PLEKHM3, COMMD8, KCNAB2, GATAD2B, PELI1, MYLK, TRAF3, YY1, LTAP1, PXK, SAMD4B, SLC25A44, HSPA4L, ZNF639, SUCLA2, YOD1,
YPEL5, PRORP, TP53INP1, CMC2, SEC16A, PCBP2, RHOT2, SOAT1, FAM107B, CDC42EP2, POLR1F, ADGRV1, TBCK, TMED9, CLEC16A, TM2D3, MCU, PPTC7, GNPTAB, ARL5B, NUP93, CIP2A, PRPF40A, BCORL1, TFAM,
SULF2, PAPOLA, KIF18B, ZNF385A, SLC71A1, SUCO, WRNIP1, BAZ2B, HGF, ZBTB34, KCTD20, YTHDC1, EPB41, AHCYL1, ZSCAN26, ARFGEF3, IMP4, ITM2A, NCOA2, PFDN4, NCOA6, NAA38, SNX29, PHF20, CHURC1,
GOLT1B, XPOT, MRTFB, CMBL, CREM, PHAX, FHL3, EPM2AIP1, PAM, SLC4A8, PPP2CA, GNPNAT1, TENT5B, NUDT12, FAM111A, GOLGA1, EHF, ADK, RBM12, NIF3L1, NRAS, PROSER1, UBLCP1, MPHOSPH9, CUZD1,
TMEM245, NLK, RRAGC, TMEM131, ARMC1, ARHGAP5, G3BP2, MARK1, PACS2, CLU, TMEM145, DNAAF2, EP300, RPL28, PTCD1, ARPC5L, GTF2E2, FBXW2, TULP4, KRCC1, ZEB2, RPS29, CORO1C, SORL1, UBTF,
BICD2, STX16, PSPC1, ZMYM3, CLOCK, BLZF1, SFXN5, ADD1, PIAS2, MAFG, IQSEC1, BBX, CHRM2, PPP1CB, VASH2, CELSR2, ARID1B, IFNAR2, PTPN1, UBE2D1, ISCU, CUX1, GINS1, AMBRA1, PALLD,
LY6K, DLGAP4, HHEX, MRPS25, PLP2, NXPE3, KBTBD2, MBNL3, AGO4, NCK2, FDPS, SPG21, SYT1, ZBED6, NFX1, NPTN, SPRY2, GPRC5A, SYT6, NPRL3

Targets supported by HITS-CLIP, PAR-CLIP, Western Blot, qCLASH (1):
- CDH1 (cadherin 1)

Targets supported by HITS-CLIP, PAR-CLIP, qCLASH (692):
TLN1, ERGIC1, TPT1, SREK1, BIRC6, MFAP1, SETD2, CCDC88C, DUSP1, AGO2, RBMS1, CHM, MTMR12, TSLIG3A, MT-CYB, PDE12, BAZ2A, DYNC1H1, ALDH3A2, H2BC11, PTAR1, JUN, KPNA4, RANBP2, DUSP6,
FOSL2, XRCC5, SNAPC1, MTF1, SDAD1, TMPO, ACTN4, ATXN7L3B, CITED2, TNFRSF10B, MPRIP, PRKAA2, NOP56, HECTD3, AP1AR, ELOB, CDC42BPB, RFC1, ZZEF1, PIM1, LRP6, TMA16, MT-CO2, RYBP, PRKAR2A,
DHX36, RLF, SERBP1, GOLGA3, RPS6KB1, MKNK2, ZBTB37, BRWD1, CHP1, TM2D2, UBE2O, FMR1, CBX4, GABARAPL1, UBR4, MADD, GTF3C1, FKBP10, PCNX1, USP45, CSTF2T, TES, GNA13, RNF213, GALNT7,
TTL, FGD4, TXN, CCNT1, SP1, CD2AP, SSRP1, ATXN7L3, TRAM2, FBN1, MED13, KPNA3, DNAJC30, EPRS1, FPGT-TNNI3K, DVL3, GTPBP1, NOL4L, PSMD2, HIPK2, TLE1, BRAF, KDM5C, EIF4G1, ACOX1,
RRP15, GOLGA4, PUF60, GPI, UBA6, CCDC88A, FKBP4, TYMS, MAP1B, CD24, PSMD6, PAWR, SLAIN2, BSDC1, TLE5, LOC112694756, MARS1, CCAR1, INTS1, AHSA1, LAMP2, HACL1, PLEKHA5, ZNF791, PLAA,
PTPN12, EIF5A, GCN1, JARID2, ADCY3, EFR3A, AP2S1, VPS39, RAB1A, LMBR1, ADCY9, H1-0, ABR, SMC3, PPM1D, PPP1R12C, CHCHD10, KLHDC10, SYNCRIP, LMNB1, YTHDF1, SDC4, TRIM28, CRIM1, TTC28,
TJP1, TRAPPC10, KDM3B, CAPRIN1, ZFYVE26, MMS19, ACACA, DIAPH1, DDX24, PITPNA, KLHL11, PPP1R15B, TOMM20, DUS1L, BTG2, CPSF3, SYAP1, SUMO2, PHTF1, EMC4, TRIP11, ABL2, MAST2, NBAS, DAZAP1,
NIBAN2, MARF1, AVL9, LSM14B, CCDC6, CCNQ, ZNF281, TGM2, ATR, SEMA4C, CKAP2L, MED29, BLTP2, MGAT4B, FZD6, PSMD5, EXOC5, TOP2B, TRAPPC13, STXBP5, FNIP2, SRRM2, SCO1, NCBP2, RNF166,
MEGF9, SLC25A36, PSMB1, TIAL1, UBQLN1, PHLDA1, PREB, UFM1, LMO7, BAG4, USF2, METAP2, RBM15B, MPZL1, FUS, DCTN2, THBS1, UBR5, PIGS, GPKOW, CALM3, GAN, AP4B1, USP46, CARMIL1,
YTHDF2, NFIX, DNAJC27, RICTOR, FNBP1L, MRPL42, RASSF3, DDX5, NANP, FSCN1, TMED4, RAB22A, RBM27, FBXO45, MRPS9, SMAD3, SMC4, ACBD3, ATP1B1, PCNX3, RAB21, C6orf62, ALDH4A1, RPN2, SFPQ,
RECQL5, EVI5, CDC50A, AUP1, LMTK2, ATP5F1B, PSAP, ACIN1, REEP3, PRRC2A, SLC4A7, RPL23, MRPS27, CXXC1, TGS1, NIT2, ICMT, CHD2, SLC30A7, MCM2, MAP3K21, RCOR1, STK4, ANKRD50, STIP1,
RNPEPL1, ANLN, GLG1, STRN3, KCMF1, PSME4, CIC, INPPL1, MMP16, ACBD6, ATP1A1, PYGO2, AAK1, ZFC3H1, SF3B1, PICALM, FGF2, TNRC18, FAT1, RBM8A, SMARCA5, WNK1, DSG2, TUBA1A, KLHL18,
HEATR1, SLC25A37, PTPRJ, SLC44A2, UBE2K, NUDT21, CCNB2, SLC35F5, TRIM37, PRDX5, CLTC, DHX15, DENND11, PEBP1, H3-5, CASK, RPS6KA4, FBRSL1, TRIO, UNKL, PRUNE1, CEP76, MRE11, IGF2R, HSPA4,
SON, COPA, GMPPB, LETM1, CAD, RPL14, POLA1, SH3PXD2A, SSH2, COL4A1, BHLHE40, EID1, FASN, MAP3K4, ADAM9, DDIT4, EZR, MRPS35, PGAM1, EREG, ATRN, MLEC, DAB2IP, HLA-E, UBE3C,
MARCKSL1, NDUFA5, IGHMBP2, PFKP, TGOLN2, AP3D1, PTBP3, TBC1D9B, SRSF4, NFIC, REXO1, VCP, PPIB, SF3A3, EPHA2, MYOF, GTF3C4, KRT19, WWC1, TM9SF3, MYLIP, FHIP2A, TKT, RPL11, CXCL5,
FAM171B, CALM1, GTF2I, ECH1, KPNA6, H1-5, SDHB, HERC2, GLUL, SNRPE, MTMR2, ATRAID, EPG5, ZNF354B, ZNF207, UBXN1, TNPO1, ATP2A2, MMADHC, PCBP1, SLC25A1, EIF3L, DDX3Y, DSP, CHD4,
LRPPRC, LNPEP, FN1, DST, PPP1R8, PRKCE, SELENOT, ARHGAP18, HOXA13, PPP1CC, PAPSS2, SFT2D2, LRCH1, XRN2, LRP10, SIK2, ZC3H4, CNNM4, RAB11FIP2, MORC2, RNF168, STK39, NHSL3, ZC3H12C, TRRAP,
HMGB2, EHMT2, HMGA2, GSK3B, MARCKS, TAF15, SRD5A1, ST14, ARF4, DKK3, MFHAS1, MAZ, DR1, SMURF2, MARS2, STT3B, MYBL2, SAFB2, SNX13, RNF103, YWHAG, CDC23, LSM4, CHERP, KLC2,
FBXO3, STIL, NOTCH2, CTSA, PABPN1, SMARCC1, ZC3H15, E2F4, SLC7A11, SIK1, POU2F1, KMT2B, TTYH3, SPEN, ETF1, ERO1A, FBXO21, NUFIP2, FAM199X, ANKRD52, RPL35, TVP23B, PIKFYVE, LAPTM4B, NAA50,
GFPT1, HSPH1, GRPEL2, H2AC12, EIF1AX, ESYT2, RNF11, PVR, PPP1R37, ZNF460, AGRN, IRS2, ARPC2, PTPRK, EIF1, CD44, SEPTIN10, PDCD6IP, RBFOX2, NUP188, HACD3, ME1, ENSG00000254692, ZFP36, MANF,
VPS36, DPYSL2, MTDH, VIRMA, NUCKS1, DHX33, CNEP1R1, NFATC1, CCT5, BAG6, STX4, ATL3, SLC25A46, CSNK1A1, SMURF1, DMXL1, CNIH1, COPG1, ATP2C1, AHNAK2, MAP2K3, RAD23B, RAB2A, TRIM33, GID4,
NR1D2, CBX3, PITPNM1, CDC6, TRAPPC1, TOMM70, CCT4, COQ9, UBE2R2, SMC5, WDR6, CITED4, DCAF6, TMEM127, RBM28, NCAPD2, VIM, KIF20A, TNKS2, XPO7, SIRT1, KDM2A, PRKDC, VLDLR, APPL2,
ARHGEF17, UGCG, DLST, EWSR1, RINT1, ZMAT2, ZFP36L2, SKIL, SH3D19, TMED10, BCL11B, AXL, RPLP1, RANBP6, PKD1, GRSF1, WDFY1, PKN2, EGFR, ZW10, HOXA5, HLTF, GFOD1, PSMD11, KDM6A,
MTHFD1L, ZNRF2, ESRP1, RXRB, TMT1A, PRPS1, ATMIN, RNF139, LYSET, PPP1R2, NOP58, OTULIN, CCDC85C, DCTN3, KPNB1, DSC2, CDK12, ADAMTS3, RPS20, EMSY, COX20, GUCD1, REPIN1, ATP6V1E1, MBD2,
VAT1, EEF1G, MKRN1, TXLNA, HECTD1, HECA, SEMA7A, USP22, DSTYK, PRKAA1, GATAD1, KMT2C, PLEC, ANKRD17, DCBLD2, BPTF, H2BC9, NFIA, ITGA2, NOP9, METTL2B, TENT4A, AMOTL2, GPHN, EEF2,
ARFGEF2, STRN4, FOXO3, LY75, HERPUD2, NUP50, ZCCHC10, TUBA1B, MAN2A1, SETX, ZYG11B, MAP4K5, HNRNPA1, TEF, BLTP3A, NT5DC3, QARS1, MKRN2, KCTD3, EHMT1, FAM120A, H1-2, ALG14, OS9, PLK2,
KMT2D, YIPF4, SLC35F6, LIMS1, PIK3AP1, AKAP12, PWP1, IGF1R, SCAMP1, REV3L, TXNIP, KAT7, IDE, CD69, VEZF1, KDM5B, AJUBA, SLC25A3, EHBP1L1, SRP9, MYO5A, ENSG00000282988, CERK, PIP5K1C, URB2,
UPF1, PCGF6, PATL1, FHOD1, SRRT, FSTL1, MSI2, WBP2, TOP2A, TUBGCP3, EIF3I, FLNA, AEBP2, KIF1C, DYRK2, ARRDC3, IRS1

Targets supported by HITS-CLIP, PAR-CLIP, qCLASH, qPCR (1):
FNIP1

Targets supported by HITS-CLIP, PAR-CLIP, qPCR (1):
EHBP1

Targets supported by HITS-CLIP, qCLASH (569):
ABCA2, ABI2, ABL1, ACAP2, ACVR1B, ACYP1, ADAM10, ADAM19, ADAM22, ADAMTS15, ADAMTS9, ADGRA3, ADGRG6, ADH5, ADO, ADSS2, AFG2A, AGFG1, AGTPBP1, AHCYL2, ANKRD44, AP1M1, AP2A2, APAF1, APMAP,
ARCN1, ARF6, ARHGAP11A-SCG5, ARHGAP11B, ARHGAP23, ARHGAP26, ARHGEF11, ARHGEF12, ARL4C, ARMC5, ARPC4, ARPIN, ASXL1, ATAD5, ATG12, ATP5F1E, ATP5MC3, ATP5MG, ATP7B, BAMBI, BCAR1, BDNF, BICC1, BMP2K, BRI3BP,
BRK1, BTRC, BUB1B, BUD23, C14orf132, CALR, CAPN1, CAPN7, CAPZA1, CAPZB, CARM1, CARNMT1, CASC3, CASP6, CBFA2T2, CBX6, CCDC80, CCNC, CCT7, CD164, CD47, CDADC1, CDC123, CDC42BPA, CDK13,
CEBPA, CEBPZ, CENPC, CEP170B, CERS6, CFAP298, CHD1, CHMP3, CHMP4B, CHST7, CHURC1-FNTB, CISD1, CKAP2, CLDN1, CLN3, CLN5, CLPB, CLPTM1, CLPTM1L, CLSTN1, CMTM4, CNN2, CNN3, CNP, COA7,
COIL, COL11A1, COL27A1, COL4A2, COL6A1, COPB1, COPG2, COPS3, COX11, CSMD1, CTAGE8, CTC1, CTSZ, CTTNBP2, CUL3, CYB5A, CYCS, CYP51A1, DACH1, DBNL, DBR1, DCAF10, DCAF12L2, DCAF5, DCK,
DCP1A, DDOST, DDX28, DFFA, DGCR2, DGKD, DGKH, DHCR24, DIP2B, DLD, DLG3, DLG5, DMWD, DOCK1, DOCK2, DOCK5, DTX4, DYNC1LI2, DYNC2H1, EDC4, EDEM2, EFNA5, EFNB1, EIF2AK1, EIF2AK4,
EIF2S3, EIF3A, EIF3CL, EIF4A3, EIF4EBP2, EIF5A2, EIF6, ELF3, ELL2, EMC8, ENAH, ENSG00000250264, ENSG00000255330, ENSG00000261915, ENSG00000267120, ENSG00000267748, ENSG00000268173, ENSG00000284431, ENSG00000285238, ENSG00000285779, ENSG00000288564, ENSG00000288725, ENSG00000288894, ENSG00000289027, ENSG00000289503,
ENTPD7, EPAS1, EPS15, ERCC8, ERF, ERP29, EXOC3, EXOSC6, FAM133B, FANCF, FECH, FLNC, FMNL2, FOS, FOXC1, FOXK2, FOXRED2, FRG1, FRK, FUT4, FZD4, GALK2, GALNT10, GALNT14, GAPDH,
GAREM1, GBE1, GEMIN5, GFM1, GFRA1, GGCX, GIT1, GK5, GLOD4, GLRX2, GOT2, GPC4, GPR107, GPSM1, GUCY1B1, H2BC5, H3C10, H4C5, HEATR5B, HEATR6, HEBP1, HIF1A, HMGXB3, HMOX1, HNRNPA3,
HNRNPAB, HNRNPD, HOMER1, HOXD1, HS2ST1, HSD17B10, HSPA1B, HSPG2, HTT, HUS1B, IAH1, IER3IP1, INPP5F, INTS14, IQGAP1, IREB2, IRF2BPL, IRGQ, ITGA1, ITGB4, ITM2C, JAZF1, KATNIP, KCNQ5, KHDRBS3,
KHNYN, KIAA1549, KIF21A, KIN, KLF4, KLHL26, KLHL9, KRT18, KRT80, LAD1, LAMA3, LAMP1, LCORL, LEPROT, LIG3, LMLN, LONP2, LONRF2, LRBA, LRIG1, LRP1, LRP5, LRP8, LRRC47, LRRC59,
LRRC69, LRRK1, LSR, LTBP1, LTBP3, LUC7L3, MAP3K1, MAP3K3, MAP3K5, MAP3K6, MAP3K9, MAPK1, MARK3, MARVELD3, MAST4, MATCAP2, MB21D2, MBOAT1, MCM6, MCM8, MDH1, MED14, MED6, MEMO1, METTL1,
METTL3, MICAL2, MINDY2, MLLT6, MPHOSPH8, MRFAP1, MRPL23, MT1E, MTCH2, MTCL1, MTFP1, MTMR14, MTOR, MTRR, MTSS2, MYCBP2, MYG1, MYO10, MYO1E, MYO5B, MYO5C, MYRF, NAPA, NAV2, NAXD,
NBEAL2, NCAPG, NCAPG2, NCEH1, NCKAP1, NCS1, NDFIP2, NET1, NEURL4, NFATC2, NIPSNAP2, NKX2-3, NOC2L, NPC1, NPDC1, NPEPPS, NPHP3-ACAD11, NR1D1, NSMAF, NUAK2, NUDCD3, NUP107, NUP155, PABPC4, PCID2,
PCOLCE2, PCSK2, PCYOX1, PCYT2, PDHA1, PDIK1L, PDXK, PECR, PELI2, PET117, PEX26, PFKL, PGGT1B, PGM2, PGS1, PHACTR1, PHAF1, PHF1, PHF20L1, PHLPP1, PI4K2A, PIGN, PIK3R3, PIP4K2B, PITPNM3,
PKP3, PLA2G12A, PLCD1, PLCD3, PLEKHA7, PLPP6, PLXND1, PMPCB, POLE, POLR1B, POLR2C, POLR2E, POP4, PPA2, PPARGC1B, PPM1H, PPME1, PPP1R13B, PPP1R18, PPP2R2A, PPRC1, PRELID1, PRELID3B, PREX2, PRKAG2,
PRKCA, PRMT5, PRPF6, PRR12, PSD3, PSD4, PSIP1, PSMA3, PSMC3, PSMD4, PSMD9, PTCD3, PTGR3, PYGB, QDPR, RAB11B, RAB18, RAB4B-EGLN2, RABGGTB, RALGAPA2, RAMACL, RANBP10, RANBP9, RAP1GDS1, RAPGEF1,
RAPGEF2, RBBP4, RBM14-RBM4, RBM33, RCC1L, RETREG2, RETSAT, RHEB, RIMS2, RNF10, RNF121, RNF214, RNF43, RNF5, RNF7, RNGTT, RPL13A, RPL7L1, RPS3, RPTOR, RUFY1, RUFY3, SACK1D, SACK1H, SARS1,
SCLT1, SEC22B, SEC63, SEH1L, SEL1L, SEL1L3, SENP2, SET, SETDB1, SF3B3, SFN, SGSM2, SIRPA, SKI, SKIC2, SLC12A2, SLC22A23, SLC2A1, SLC40A1, SLC66A2, SLC7A5, SLC9A2, SMAD6, SNAI2, SNF8,
SNX27, SOCS3, SORD, SPCS2, SPRING1, SPRYD3, SPTLC2, SRGAP1, SRP72, SRSF2, SRSF8, SRXN1, ST13, STOML1, STRAP, SUGP1, SUSD1, SWAP70, TARS1, TBC1D23, TBC1D9, TBCD, TDG, THAP11, THAP9,
THOC2, TIMP2, TMCC3, TMEM167A, TMEM178B, TMEM214, TMEM237, TMEM47, TMEM54, TMX2-CTNND1, TNFRSF1B, TNPO3, TNS3, TOP1, TPI1, TPP1, TRANK1, TRIM39-RPP21, TRIM44, TRIP6, TSPAN12, TTC19, TTC7B, TTLL11, TTN,
TWF1, UBE2G2, UBE2Q1, UCKL1, UNC13D, UQCRB, UQCRC2, URI1, USP24, USP4, USP5, VAMP3, VAT1L, VCPIP1, VPS13B, VPS13C, VPS41, VSTM2A, WASHC4, WDR1, WDR11, WDR3, XPO6, XRN1, XYLT1,
YAP1, YBX3, YIF1A, ZBTB11, ZBTB24, ZC3H6, ZC3HAV1L, ZMYM4, ZNF142, ZNF282, ZNF326, ZNF430, ZNF585B, ZNF626, ZNF66, ZNRF3, ZSCAN29, ZSWIM6, ZWILCH

Targets supported by HITS-CLIP, qPCR (2):
KAT2A, RASAL2

Targets supported by Luciferase Reporter Assay, PAR-CLIP (1):
- E2F1 (E2F transcription factor 1)

Targets supported by Luciferase Reporter Assay, TRAP, Western Blot, qCLASH, qPCR (1):
MYC

Targets supported by Microarrays, PAR-CLIP (1):
- DUS2 (dihydrouridine synthase 2)

Targets supported by PAR-CLIP (858):
TSSK6, ZNF800, VRK3, RNF185, PCBD1, EMG1, DPPA4, KCNB1, GLE1, OAS3, RNF34, AP4S1, HOXB4, GSE1, LILRB1, ARGLU1, CYTIP, C12orf57, PMP22, HDGFL2, SLC29A4, NDUFS7, CAPNS1, NR2F2, PDIA4,
KLF13, ZDHHC3, ZNF385D, PCGF1, TLR3, IFNAR1, SLC10A4, RP1, LCN2, SPINT2, KDELR2, SESN1, HAS3, VCF1, SLC16A10, RCE1, SLC39A8, RAD9A, TJAP1, APOL6, NREP, PLTP, TFB1M, PFDN2, PAIP1,
TRIM5, PXDN, DVL1, IGF2BP2, PLEKHJ1, APOBEC3G, SETD1A, LHX4, RPS6KA6, SLITRK5, KHDRBS1, MRPS33, PPP1R7, TSEN54, SLC35E2B, CTSC, GDF15, MRPL51, FGFRL1, KIFC3, NAT14, RPL26L1, CLPX, MGLL, TUBA1C,
CDCA5, TTK, DDX39A, B4GALT1, ATXN3, TTC31, ZNF85, THSD7A, SEL1L2, ADAM8, SNRPD2, UBE2M, DDX4, CBFB, PRKACA, GOLM1, CXCL12, ZBED5, CNNM3, TRIM25, PARD6B, CAMSAP3, PARPBP, PILRB, SLC35E2A,
TP73, ABHD5, FAM110C, MEGF11, TRIM72, SH2B1, SLC37A3, SMIM3, IPPK, RAPH1, PYGL, ITGA3, IL7R, NDST1, NUCLEOLIN, VDAC1, PLPP3, GMEB1, BACE1, MRPL44, HMG20B, SYTL1, MSN, UTP18, CASP7,
SLC46A1, TMEM41A, KYAT3, MRPL47, EXT1, SGPL1, NECTIN1, ZSWIM4, WDR45B, PCSK1, KIF2C, ADCY7, HNF1B, CSF1, CRLF1, PSMD3, ST6GALNAC6, MECP2, PMM2, TSPAN7, IL21R, MYO9B, UCK2, S100A16, TMEM94,
MED7, C3orf38, MOSMO, CD226, CCNG2, DUSP22, PCMT1, TPD52, RASSF8, NDUFA12, CCDC93, ENSA, RACK1, UST, POGLUT3, AICDA, HMGN5, CHAMP1, APH1A, PGBD2, TXLNG, BACE2, CD274, VCL, RUNX3,
SLCO4A1, ZNF737, EEIG2, NCSTN, SBNO2, BRIX1, CAAP1, KLC1, HYCC1, MDH2, SMIM10, IQCE, ZNF551, ATXN7-1, RAB29, CCDC82, ZDHHC13, SEPTIN8, NUPR1, PRKAR1A, PCTP, MRPL15, HNRNPH1, CYP19A1, OPA3,
STX11, GNL2, NCOR2, TEX30, GJB3, ADGRE2, TLL1, WDR81, WDR82, LLGL2, SEMA3A, ENSG00000268533, PCK2, RNF111, LRRC8A, HOXB6, PUS7, TNFRSF13B, CCDC90B, FARP2, ZFAND1, ZNF208, DEGS1, GCNA, BCAM,
ATF3, SLC39A14, IFIT3, TMEM265, MAP3K10, LIN28A, TSR1, AIDA, HIRA, TGDS, NSUN3, HSH2D, ANAPC5, BCR, CTPS1, TADA2B, KHDC4, TARDBP, GALNTL6, CIDEC, TAF1, FRMD4B, EFCAB14, CLEC2D, CHMP1A,
JRKL, MORC4, TMEM63B, ZNF595, COPZ1, KLHL28, SLX4IP, SAMD9L, ZNF790, AP5S1, BMPR1A, ZNF776, TRPM8, GRAMD4, NUP42, MTERF3, ABCA7, ZNF559, THRA, MSMP, TAF4B, CDH3, TLR10, RRM2B, MRPL49,
CACNA2D4, UBTD2, LYAR, PRPF3, ATAT1, NCOA4, SLC52A1, SLC35G5, MSH2, EEF1A1, NUCB1, TMEM18, USP36, CNOT4, SZRD1, RHOU, HIST1H3B, TTC33, ZNF140, SLCO6A1, SBF1, FURIN, NUDT11, PRXL2B, GCNT2,
STING1, ACTL6A, GCM1, HELZ2, FAM217B, JUP, ASB9, UHRF1, KCNH2, RNF38, UFL1, BET1L, ATG5, SRPRB, SLC25A12, ATP13A3, DAZAP2, DIS3L, IGSF3, TMEM129, ETFRF1, TAOK2, ASPHD1, ELOC, IFIH1,
PRIM2, FIGN, KCNK15, FCHO1, HMX3, PPM1B, BTNL9, COQ8A, MED21, SMUG1, MED1, SACS, RPL22, NKAP, ASNSD1, PPID, AZIN1, SLAMF7, PXYLP1, CCNY, STAT2, CHRNA10, CADM1, ZNF580, UXS1,
UBIAD1, MTERF4, BSCL2, PARM1, PIK3C2A, PTPN2, CD276, AKAP8, RGS16, SECTM1, COPS5, VMA12, MTPAP, AHNAK, KCNH6, PLK1, MRTO4, TMEM69, PCDHA9, CDH24, TGFBRAP1, DENND2C, MIB1, SNRPD3, STAT5B,
RALBP1, TOR1AIP1, RUNDC1, COASY, LRRFIP1, ATF4, ZNF730, DCAF8L2, SRP19, NEDD8, TMEM135, ZIC5, ZNF853, PTPN22, TMEM64, SHISA9, CASP8AP2, SNRNP48, GOT1, SLC1A5, SNX5, GNB2, PSRC1, STRADA, RYK,
SLC68A1, PPCS, RIT1, DUSP28, RUMY3, MAGEL2, DNAH5, GDI1, BACH1, TMBIM6, ADD2, KIF22, AGAP3, DPP7, TRIM6, DKC1, DSC3, MMAA, KRABD2, HBS1L, CCDC43, TAF1D, ANKRD10, PSMB9, MMRN1,
KLHL5, SPICE1, TWNK, CYB5R3, ZNF91, ALS2, CLDN12, SIX3, AXIN2, BTN3A2, WDR37, CYP2F1, ZSCAN12, PHF10, AK2, RTN4, WNT3, CLMP, CHD1L, PHC2, MRPL58, NR1H2, GCC1, PDPR, MAPK8IP2,
S1PR1, ZNF723, RAB14, WASF2, ATP10D, SAR1B, TIGD5, MX1, JRK, PTPRE, ATG16L2, RPAP3, SNX1, HS1BP3, CLUH, GALNT11, ZNF214, ZNF787, TEX19, KRTCAP2, MRPS6, CYREN, INKA2, NHSL1, CTNNBL1,
APOL2, CARD8, MED28, HLX, RPP30, TENT5A, CLDN4, CEP250, ATXN7L1, ZNF778, KRT7, CEP95, CHEK1, ADAM15, JMJD1C, APOL1, ZNF641, ZNF526, DDX59, C19orf47, POLD1, PLCL2, CCNL1, DUSP16, ZNF717,
GPATCH3, TPRKB, SIVA1, PAQR7, CLSPN, NAB2, MPZL3, LY6E, SEPTIN6, ZNF514, KANSL3, CREBZF, EPSTI1, DBNDD1, PRLHR, DESI1, DPY30, MFSD1, STMN3, BNIP3L, CXADR, GCNT3, PTTG1IP, NACC1, HAUS3,
ARID3A, LIPT2, NOL7, TCF4, MED8, DCUN1D3, ATOSA, GPAM, ZBTB38, ZNF621, TUBA4B, SBK1, FNTA, GSR, FGFR4, RPS12, RFK, ARMCX2, UBE2D3, SNRPA, TPD52L1, SP2, SSBP1, SMIM20, JPT1,
SDCCAG8, PLCG1, ZNF470, MTHFR, PSPH, ZMYM1, ZNF596, TBCC, THAP5, SLC39A7, KCTD2, GLRX5, IRAK2, DCAF13, ZNF772, DNAJA2, CLDND1, EIF3D, SF3B2, GOLGA8B, POLR3F, C1GALT1, CLASRP, KIFBP, GOSR2,
ARPC5, CDK4, MVB12A, ACTR10, FXR2, CELF2, ZNF777, PPAN-P2RY11, DIS3L2, MRPL37, PPFIA3, ZNF12, ZNF728, SETD7, FBXO41, LGALS3BP, ESCO2, CTNNA1, GTSF1, ZNF675, PTMA, ITGB7, ADA, MAP3K7, RAG1,
N4BP1, TRPC6, RFLNB, SNX16, TMEM42, TMCO1, TERB1, RIMS3, PDP2, SSR1, PCSK5, H3-3B, AP1S3, VGF, NUMA1, ZDHHC6, CD4, ATP6V1E2, GRK4, TAF9, MAU2, PPT1, TERF2, AKNA, IFRD1,
TIAM2, TMEM200B, SLC35F2, LGALS1, SERPINH1, ARHGAP17, SOX12, RUSC2, FOSL1, CDKN2B, LRRC8C, TP53INP2, GPR174, PCDHB11, ICOSLG, COL9A1, BASP1, NOPCHAP1, NAPG, SLC25A38, SLC7A6OS, ILKAP, IL7, CYB561, MYL6,
TIMP4, FXR1, FAM53C, RPL7A, PRSS21, KAT5, REST, ACTA2, JCAD, JKAMP, HOXB7, C1orf52, LONRF3, MEIS3, ZIC2, PDP1, FBXO25, WDHD1, MLF2, SEC62, NPBWR1, NAGA, BAG5, EIF2AK2, STK36,
DLL4, DNAH10, NUDCD1, NQO1, RAET1L, TJP2, TXNDC5, MTARC1, TMED1, RNF215, HAUS5, VBP1, RABIF, SHISA6, NDUFS2, TUBG1, MAP3K15, BCL3, MAGEA4, TMEM109, TMEM140, GEN1, SPARC, NT5C3B, SLAMF1,
PSMF1, CUTC, FCHSD1, MRPL52, DAZL, LSG1, CLDN11, PDXDC1, MIR1915HG, NDN, TTC39A, C1orf174, SHQ1, UBE2D2, TNRC6A, ZNF197, PLCXD2, TEP1, ITGB1, TOP1MT, ANKRD46, ZSWIM5, METTL9, ZNF483, ZNF217,
RBPJ, ZFP3, PLEKHA3, S100A11, DAXX, SUFU, POLR3G, PUS3, FAM216A, CYBA, FCMR, SALL3, AEN, COA1, NDRG1, CPNE8, AOC3, ANO5, HSF2, SPPL3, RECQL4, GTF3A, BTBD10, SMCO4, RPS23,
PRPF39, KIAA1143, RAB3A, BRMS1L, PDCD1LG2, ABHD17C, ZNF195, ZNF263, BMP2, CTU1, RPS11, RPL15, DAPK1, ZNF655, PPARGC1A, NDE1, PARP9, RPL10, TDP1, TNFAIP3, MEST, ASIC3, DEF8, ENPP4, DDR1,
CDC25B, ZFP82, TTC17, IFITM2, RPS21, RUNX1, PAN2, TRIM59, SEC23IP, USP13, F13A1, MAFF, AMFR, NDUFV3, ZNF395, CD48, SPATA20, CCDC178, HAND1, PPP5C, DHX35, MPP7, STAG2, CSNK1G3, CENPE,
ALKBH3, NDUFB2, CD86, ZBTB7B, DDX47, MC1R, CTDSP2, MRAS, H2BC15, ZNF771, NPW, ANO1, TACO1, ORMDL1, SHISAL1, MFN2, DSPP, TMEM260, MUC13, PCLAF, ARSB, DPP9, TRIM65, IRF6, TNFRSF10A,
CENPH, CGGBP1, KTI12, NGRN, BEND4, THOC3, VARS2, PRPSAP1, SMARCA4, ZNF350, GPR15, SHPK, BLOC1S3, AP1G2, METTL21A, TAF8, ATP5IF1, ZMAT3, C1RL, CDC42EP3, PANK4, SELENOI, MTFMT, AMOTL1, ZNF320,
VGLL4, MTAP, ARHGEF4, SLC24A1, PES1, SLC4A2, GCFC2, KCNC4

Targets supported by PAR-CLIP, qCLASH (110):
ACADSB, ACTR1A, ADAMTS16, AGFG2, AKAP8L, ALDH1A3, APEH, AREG, BLVRB, BST2, BTF3, C6orf132, CAMK2N1, CCAR2, CDCP1, CEBPB, CHD3, CNOT12, COG8, COMMD4, COPE, COX5A, COX6B2, CRELD2, CTDSP1,
DDX10, DDX19A, DDX21, DLG1, DNAJC8, EEF1D, ENSG00000198211, EXOSC10, FADD, FTH1, GADD45A, HGS, HM13, HNRNPUL2, HSP90AA1, KHSRP, KIFC1, KIRREL1, LAS1L, LPCAT4, MAGOH, MRPS18B, MT-CO1, MT2A, NCAPH2,
NCBP3, NECTIN3, NELFE, NFS1, NOB1, NOMO3, NOP14, PABPC1, PCED1A, PDAP1, PGD, PLCB3, POLDIP2, POLE3, PPP2R3C, PRKCSH, PSMB4, PSMD13, PTCD2, RCC2, RDH11, RETREG3, RIC8A, RPL29, RPL37A,
RPLP0, RPS24, RPS25, RPS6KA1, RXRA, SCAF1, SCRIB, SDHC, SEC13, SEC61A1, SERINC5, SLC3A2, SPCS1, SREBF1, SSH1, TCF12, THG1L, TMED2, TMEM161A, TMEM38B, TMX2, TP53I3, TRMU, TRPC4AP, TTLL12,
TUBB2A, TUFM, UNC119B, UNG, UQCRC1, VARS1, XRCC6, XYLT2, ZNF486, ZNF548

Targets supported by PAR-CLIP, qPCR (1):
MSL3

Targets supported by qCLASH (527):
ABCC1, ABCF1, ABHD16A, ABHD4, ACAD9, ACADVL, ACOT1, ACTN1, ACTR6, ADAP1, ADAT1, ADPRS, AFG1L, AGPAT2, AIFM2, AK4, AKR1B1, ALDH16A1, ALDH2, ALG2, ALG3, AMACR, ANAPC2, ANKRD33B, ANP32B,
ANXA5, AP1S1, AP5Z1, APEX1, APOLD1, ARFIP2, ARHGDIA, ARRDC1, ASCL2, ATAD3A, ATAD3B, ATF6B, ATG9A, ATP13A1, ATP6V0D1, BAIAP2L2, BAX, BBC3, BCCIP, BMP7, BOLA2-SMG1P6, BRCC3, BRPF1, BX664615.2, C16orf54,
CACNG8, CAPN2, CARS1, CASP9, CAVIN1, CBR1, CCDC137, CCDC142, CCDC174, CCDC85B, CCDC9B, CCNA2, CCNL2, CCNYL1, CD27, CDC25A, CDC40, CDC50B, CDK11B, CDK7, CDKN3, CEBPD, CENPS, CEP89, CFD,
CHCHD2, CKS1B, CLCF1, CMIP, COL17A1, COMMD7, COPRS, COX15, CPA6, CPOX, CPSF4, CRTC3, CST4, CSTB, CTAGE4, CXorf49C, CYTH1, CZIB, DAD1, DCAF12L1, DCBLD1, DDX54, DEPDC5, DEPTOR, DGKZ,
DHFR, DHODH, DKK4, DNAAF5, DNAJC21, DNM2, DNPEP, DOT1L, DRAP1, DRGX, DTD1, DTYMK, DUSP3, DYNC2I2, EAPP, ECE1, EDF1, EFNA2, EIF3G, EIF4A1, EIF4B, ELP6, EMC2, EMD, ENGASE,
ENSG00000167774, ENSG00000173366, ENSG00000244255, ENSG00000259529, ENSG00000268400, ENSG00000284946, ENSG00000285641, ENSG00000287725, ENSG00000288640, ENTR1, ENTREP3, EPHB2, ERH, ESYT1, EVC, EVPL, EXOC4, F8A2, F8A3, FAHD1, FAM174C, FARSA, FBL, FBRS, FERMT1,
FGB, FGFR3, FITM2, FLOT2, FN3KRP, FOXD1, FOXK1, FOXO1, FOXQ1, FRAT1, FRG2B, FTL, FTSJ3, GALM, GALNS, GALNT12, GARS1, GATD1, GATD3, GBA2, GDF2, GINS2, GMDS, GMIP, GNA11,
GNAS, GOLGA8J, GOLGA8O, GOSR1, GPR157, GPX1, GPX2, GPX4, GRK2, GTF2F1, GTPBP4, GYS1, H1-4, H2AC11, H2AC13, H2AC17, H2AC18, H2AC19, H2AC20, H2AC7, H2AC8, H2AX, H2BC18, H2BC4, H2BC7,
H2BC8, H3C1, H3C2, H4C12, H4C15, H4C16, H4C8, H4C9, HACD4, HAUS2, HCAR1, HDAC1, HEXA, HIC1, HLA-C, HNF4A, IER3, IFT172, IFT54, IGFBP3, IGFN1, IK, INTS11, IRAK1, IRF7,
ITGB3, ITPK1, ITPKC, IVD, JUNB, KCNQ1, KDELR1, KIF21B, KIF26B, KMT5C, KREMEN1, KRT81, LAP3, LFNG, LGALS4, LIMD2, LIPG, LMCD1, LPCAT3, LPXN, LRPAP1, LTBR, LTV1, LYZ, MAB21L3,
MAEA, MALRD1, MAP7D1, MAPKAPK2, MCM4, MED10, METTL24, MEX3D, MLXIPL, MMP14, MMP24, MRPL41, MRPL50, MRPS11, MRPS12, MRPS18C, MSH3, MT-ATP6, MT-CO3, MT-ND1, MT-ND2, MT-ND3, MT-ND4, MT-ND4L, MT-ND5,
MTX1, MXD4, MYBBP1A, NABP1, NACA2, NAF1, NAXE, NCLN, NCR3LG1, NDUFA6, NDUFA7, NDUFAB1, NDUFB11, NDUFB5, NDUFC1, NECAP2, NECTIN4, NHS, NIFK, NLRP13, NOC4L, NOMO1, NOP53, NPC2, NPFFR1,
NPLOC4, NR2F6, NRARP, NSFL1C, NUP210, NUP88, OAF, ODAPH, ONECUT3, OR2M3, OR5AS1, ORAI3, OVCH2, OXA1L, P2RX5-TAX1BP3, P4HA2, PAAF1, PACS1, PANK2, PAQR4, PAX8, PCP4, PDCL, PDGFA, PFN1,
PGAM5, PHLDA3, PI4KA, PICK1, PIEZO1, PIK3IP1, PLA2G4F, PLAAT3, PLCG2, PLOD3, PLXNB3, PNPT1, POGLUT2, POLR2J2, POLR3C, POMT2, POP5, PPIAL4A, PPIL1, PPM1G, PPP1R14B, PPP1R3G, PPP1R9B, PRKCZ, PRODH,
PROM2, PRPS2, PRRG4, PSMB10, PSMB7, PSMB8, PSMC1, PSMC5, PSMD8, PTCH2, PTGER2, PTGES, PTOV1, PWP2, PYCARD, QTRT1, RAB13, RAB35, RABL6, RAN, RASA4B, RAVER1, RBBP5, RBM15, RBMX2,
RBP1, REEP4, RELA, RGPD5, RHOB, RIMBP3, RNF114, RNPS1, RPIA, RPL10A, RPL13, RPL18A, RPL19, RPL23A, RPL36A, RPL39, RPL41, RPL5, RPL8, RPS18, RPS2, RPS27, RPS28, RPS3A, RPS4Y2,
RPS6, RRM1, RRP1, RSRC2, RTCB, RTL8B, RUSF1, RWDD2B, SACK1G, SAFB, SAMD10, SAP130, SCAF4, SCPEP1, SCYL1, SELENOS, SESN2, SEZ6L2, SGPP2, SH3BP5L, SH3GL1, SH3GLB2, SH3TC2, SHROOM2, SHROOM3,
SIN3B, SKP2, SLC12A4, SLC15A2, SLC25A33, SLC25A5, SLC25A6, SLC29A2, SLC2A4, SLC38A10, SLC4A1AP, SLC6A18, SMCR8, SMIM7, SMO, SMPD2, SMS, SND1, SNRNP70, SNRPG, SNX17, SNX6, SPRED3, SRF, SRFBP1,
SRMS, SRSF9, STK10, STK24, STK32B, SUCLG1, SUMO1, SUPT20HL1, SUPT20HL2, SYT13, TACSTD2, TAF3, TBC1D15, TBC1D2B, TCF25, TFIP11, THAP7, THUMPD2, TIGD2, TIMM13, TINAGL1, TKTL1, TLNRD1, TM9SF4, TMC6,
TMEM150A, TMEM256-PLSCR3, TMEM41B, TMEM8B, TMSB4X, TNFRSF10D, TNFRSF1A, TOM1L1, TOM1L2, TOMM40, TRABD2A, TRAM1, TRIB1, TRIM27, TRIM35, TRMT13, TRMT2A, TSC2, TSEN15, TUBB1, TUBB3, TUBB4B, TULP1, TXNRD2, UBE2S,
UBXN6, UFSP2, UQCC2, URGCP-MRPS24, USP19, VASP, VPS25, VPS35, VTI1A, WDR59, WDR62, WDR77, WHR1, XAB2, YBX1, YBX2, ZBTB39, ZFAND3, ZFP36L1, ZNF212, ZNF236, ZNF335, ZNF43, ZNF565, ZNF844,
ZSWIM3, ZYX

Targets supported by qCLASH, qPCR (1):
TRAP1

Targets supported by qPCR (3):
- CACFD1 (calcium channel flower domain containing 1)
- RPS5 (ribosomal protein S5)
- SCLY (selenocysteine lyase)
